Gene list: adrenal gland
Species: Homo sapiens
Database: Harmonizome dataset TISSUES Text-mining Tissue Protein Expression Evidence Scores
Description: Either of a pair of complex endocrine organs near the anterior medial border of the kidney consisting of a mesodermal cortex that produces glucocorticoid, mineralocorticoid, and androgenic hormones and an ectodermal medulla that produces epinephrine and norepinephrine. (BRENDA Tissue and Enzyme Source Ontology, BTO_0000047)
Set type: tissue
Association: protein-tissue associations from automated text-mining of biomedical literature
Measurement: association by text-mining

Genes (1627):
POMC NGF CRH CYP21A2 CYP11B2 REN SULT2A1 HSD3B1 TH PNMT NR3C1 CYP11B1 DBH INS CORT FDX1 STAR NR5A1 CHGA NR0B1 MC2R NR3C2 PENK SERPINA6 SDHB
NPY FOS SDHD AVP CRHR1 SHBG HSD3B2 PRL CHGB NPPA NPS RET CYP17A1 GNRH1 CYP2B6 IGF1 CYP11A1 SDHC ADCYAP1 CASP3 LEP SST GCG SCG2 ADM
SYP CALM2 CALM3 CALM1 CREB1 HSD11B2 GK MEN1 KNG1 JUN AR TRH BDNF HSD11B1 AKT1 TMEM127 PGLS PDYN SYT1 PRKAR1A POR NSF ACE HSD17B6 IL6
CHRNA4 NGFR FGF2 IL1B TAC1 CRHR2 RAB3A BAX DNAH8 CALCA VIP DECR1 KCNJ5 AGT VGF ENO2 UCN FKBP5 ALB STXBP1 PDE11A CGB7 CGB5 ADCY2 AVPR1B
DDC CGB3 CGB8 NTS YME1L1 MYCN ACHE AAAS ABCD1 SLC18A2 SRC NPR1 CYB5A NF1 GUCY2C TNF ALPP GHRH ALPG ALPL RPH3A SOD2 AIRE STMN2 ZFR
ESR1 STX1A SMUG1 FGF1 CPE TP53 PTH AMY1C AMY1B AMY1A ZHX2 HSD17B1P1 VAMP2 EGR1 MAOA CAT NUDT10 IGF2 SLC6A2 G6PD ODC1 HTR1A SCARB1 SNAP23 ATP2B3
GAL INHA CPA6 ANXA7 ARMC5 CPB1 SCIN SYT7 VAPA CHAT APP MAOB GDNF GHRL NTF3 COMT PPY NAPA MAPK8 HRAS MC5R AGTR1 EDN1 PLCG1 UCN3
MGAM MRAP2 FDXR C4A GPX1 C4B SCP2 MC4R CDC42 TNXB SYT4 GPX4 GPX5 CRHBP GNAS FRS2 TNXA BCHE GAP43 MLANA HTT SLC18A3 GH1 HSPA4 NTRK1
PARP1 SDHAF2 AGRP GRP DBI CEL TAT MAPT TGFB1 IL1A ANXA2 OPRM1 CITED2 APOE CYP19A1 ACTB LDLR SDHA GIP GRB2 ACTG1 GAST CREM MC3R PLA2G1B
LEPR SLC6A4 PCSK1 SULT1E1 CDK5 KCNMA1 MAP2 GSK3B RAC1 TSPO RNASEH2A RAC3 GIPR KCNK9 MAPK3 CSN1S1 EDNRA LIPE BCL2L1 RAB3C BGLAP GATA6 CCK HMOX1 PYY
CARTPT PSMC6 TG ACP3 NFE2L2 PTPN11 HCRT IGFBP3 NR4A1 P2RX2 PRLH HSP90AA1 CAMK2B AP1G1 ADRB2 MAPK14 ESR2 HMGCR PLD2 SLC25A17 PDE8B IGFBP1 GATA4 CASP9 GLB1
CRP CCND1 GSTA1 TRERF1 PSEN1 SLC8A1 GSTA3 GSTA4 GSTA2 NCAM1 SOAT1 P2RY2 SNAP25 CAMK2G NR5A2 CACNA1D PAM DRD2 SYN1 NNT TPH1 AMH DNAJC5 PTPA SRY
PLEK ANXA5 KLK3 AKR1B10 SP1 REST UCN2 WT1 ATP1A4 FEZ1 UNC13A ERV3-1 ARF6 ACBD3 NR4A2 NISCH NPPC ASCL1 SNAPIN LPA CTSB FN1 H6PD GAD2 PTGS2
INSR BACE1 BCL2 STS SPR CRK CNTF RAB27A TUBA1A NEUROD6 ARSH AKR1C3 PPIG PGR PTPRD CYP3A4 EGFR PCSK2 SYTL4 PCNA CD4 NCS1 PTPN12 DHCR24 PRKACA
STAT3 GAPDH IL1RAPL1 RAB3D PXN MAP4 FGFR1 RAB35 LHCGR APOB TRPC6 DNM1 NTF4 GSTM2 SAA1 IL2 FURIN NPW MC1R TPO NR1H4 RGS20 TPH2 ACSBG1 HIF1A
ATP1A1 LPL IDH2 ABCB1 DNM2 MRAP PTS GSR GNA11 ASPN TDO2 TF AKR1B1 GCGR HCRTR1 PTPN3 CACNA1H CYTL1 HRH1 GHSR OXT EDN3 GNA15 RPS6KA3 CNR1
PLAT MARCKS MAPK9 RCAN1 SSTR5 UTS2 SLC18A1 CAST SSTR1 PRNP CALCRL AFP IGKV1-17 ARF3 RAB3B SAR1A LIPA MAP1B HAND2 PIK3C2A PROK1 GSN FST BCL2L11 MYO5A
CALB2 ANXA1 SYT9 KIDINS220 DLK1 SCAMP2 MTOR GCH1 SRD5A2 RAP2B RAB1B FGFR2 PYGM NMU UBP1 RASA1 NPBWR1 JAK2 BTG2 SSTR2 EDDM3B PLD1 PRKCA PER2 SRD5A1
FOSB ALK FOXM1 RB1 TYRO3 CLOCK ATP2B2 PTPRF ABCD2 VHL PSEN2 SCG5 OXTR APOA1 RAMP2 PLG CD79A HK1 CYSLTR2 PRLR ADRA2A HTR3A CASP8 NPPB PROP1
CTNNB1 DHRS9 DES RAPGEF4 CARD17P RAPGEF3 DDIT3 AKR1C1 FTL MYLK CDKN1A NMUR1 ACAP2 FSHR FMR1 EHMT1 PYGB HAP1 SMPD2 PYGL TRPC7 VAMP4 CTSD SERPINB6 DOK5
CREBBP IGFBP2 FTH1 IAPP IRS1 SULT1A4 AVPR1A F8 ITGA2 CCKBR PAK3 CDKN1C SOX9 UGT2B10 SUCLG2 CLEC16A IFNA1 PHOX2A SULT1A3 ST8SIA2 TMEM205 JAKMIP3 FGD1 ADORA2A GOT2
TXN ADGRL2 CADPS HLA-C NRXN1 B3GAT1 WNT1 DNTT JUND EGR4 VEGFA GRK2 STARD4 MYRIP SYT2 ANXA6 LGALS4 ADA UGT2B11 SNCA GFAP RIMS1 GCLC GNS EPB41L1
PPARG UGT2B17 MGST1 STMN3 THY1 MCF2 TFRC NEFL RPS19 TFAP2A RALB CFAP92 KRAS ATF6 PLEKHM2 DHCR7 ITPR3 DLL1 TRAF3 HMOX2 LINS1 MRGPRX1 SLC23A2 HIF3A CETP
GALR2 ACKR5 RAB36 PEBP1 MAFK ARAP3 SIK1 UNC13B ZFP36L1 MBP DMD EPAS1 PTK2B ADCY4 PPFIA4 PRKAR1B EGLN1 IGF1R CDH2 RAC2 ARF1 WASL HSPA8 JAKMIP2 NPR3
UGT2B15 MAX RAP1GAP GLO1 VSNL1 CASP2 VAMP1 PKM TBC1D2B GUSB RAB41 SH2B1 CDKN1B PARS2 PAPSS1 NDUFB11 NOS3 LCAT PRMT1 NUMBL FOXRED1 AMY2A ACAT1 PBX1 SHH
CALB1 AIFM1 APBB1 GRIN1 FABP6 SIK2 GPER1 F2 RRAS2 TSC22D3 SLC22A17 NRTN BECN1 ZNF135 SCG3 NFKBIA MAP3K5 CRY2 CDK4 SOCS3 SPRY1 SDF4 MAPK11 CSH2 AGTR2
NEFM CYP1A2 GALR3 S100A1 PCSK6 HLA-A MAP2K4 CA2 CRY1 LYZ HDAC9 PI3 AHR PNPLA6 MGP TMEM35A PDE2A ATP2A3 MCM4 C1QBP CYP3A7 PTEN SERPINE1 ELANE SGK1
RBFOX3 CYP1B1 ITPR1 ABCD4 RALA ANXA3 NMS MLX SEM1 STXBP5 CD34 LAP3 GABRA6 MIF DDIT4 NEXMIF GLI1 TSKU MED12 PRDM4 SERPINA4 SLC16A5 OGDH PTHLH SLC32A1
MAP2K1 KCNK3 RGS4 ATP2B1 PAF1 MBTPS1 ADCY6 NBPF1 HBA2 HDC CDC42BPA ABCD3 TERT IL10 UGT1A7 PCSK1N CSH1 PSAP RIPK4 IL1RN CAMSAP1 UGT1A10 ALOX5 MYO1A UGT1A8
UGT1A5 LIFR AMPH RND1 UGT1A4 CYP27B1 GHR NCOA1 CAPS2 MAPKAPK3 ERN1 NCOA2 HTR2C GOT1 NRG1 MRGPRX2 CTSL PFKM MDH2 VAMP3 STX6 ATF4 TRPC5 AKR1C2 TRPC1
FATE1 KCNK2 FYN FGFR3 PRKCI SLC2A1 PRDX5 NR4A3 ADCY5 F3 SPX RENBP INSM1 UGT1A9 SERPINA7 UTS2R KTN1 CYP2E1 GJA1 CYP1A1 GALR1 KCNA4 MBOAT4 SCNN1G INTU
LRPAP1 CFLAR ERBB3 PHYHIP RUFY2 IVL RANBP3 CBS CA4 HBA1 EIF2AK3 TLR4 PCSK9 YKT6 HESX1 SSTR4 HPR IL18 CD177 NMB UGT1A1 LCK G6PC1 RAB40AL HMGCS1
TRIM37 ADCY1 KLF10 NES COG2 CACNA1S ATP6V0A1 QDPR HLA-E AEN CBLN2 CAMK1 VDAC1 PTGS1 SNX21 MAP3K20 XBP1 PTPRN ATP12A ANXA4 FEZ2 PAH ATP4A DXO HPX
SNED1 GMPPA SUMF1 VIPR1 DYRK1A MEA1 TTR HP EXO1 TMPO RASGRF1 TNC HSPA1A BTG4 HAND1 GABBR1 QRFP PGF MAP3K11 XKR3 CS ELSPBP1 TNK2 GOLGA3 CNOT2
MME NTRK2 HNF4A CBLN1 SRRM1 CD44 PKLR DNMT3B RAB1A IDH3G HINT2 MGST2 PTK7 SFPQ GLP1R CFD RYR1 ECE1 RAB33A MAP2K6 PNOC PER1 ZNRF2 MIR210 CYP3A43
PCDHA7 MYPOP PTGDS TEK HSD17B7 IL6R NME2 GAS7 CYP51A1 TMOD2 TAP1 RRAS THSD4 SLC51A NGB RAMP1 SULT1A1 JOSD1 CXCL14 NR2F2 PRKN FKBP1A PRKD1 SHB CDK2
STK4 MDH1 TMSB4X APOA2 DISC1 CYP27A1 TRPV1 ADCY10 RPL4 ARHGAP26 MAP2K2 SLC51B EDN2 NPB NEUROD1 UCP1 RAMP3 NT5E MAP3K13 SOX10 ACOT2 SLC6A7 ZFYVE27 AOX1 MYO6
BAG1 SHC3 CTSS LRP1B TLR2 RIMS3 CDK20 RUSC2 FKBP4 SFRP1 ACD FOSL2 CDKN2C CYP2C9 EPHX2 NPFF HOMER1 ACVR1C RTN4 SH3RF1 ERBB2 ALDH2 EPB41 TACR1 ZNF653
MSN SLC30A3 MAP3K12 RPIA SORD CAV1 PPARA PTCH1 MYO1C ARHGEF7 ADCY8 UGT1A3 CABP5 PRKG1 TSHR CILK1 ACAT2 KCNA2 NMT1 HSPA9 HSD17B3 MSX2 ARHGAP18 ANG CALD1
SLC35A2 FLT1 THAP1 ADCY3 ADCY9 EIF4EBP1 RTN1 ENPEP GPR162 MYC ATXN10 BDKRB2 SYN2 SCN8A STMN1 FRS3 CGREF1 SERPINB1 NOL3 DNASE1 KRR1 SMR3A SLC10A6 BRWD1 ERBB4
ARRB1 CDKN2A STAT1 DKK3 DUSP6 NLE1 MTO1 SYT3 STARD13 MLPH ROCK1 EWSR1 MAGED1 SYT5 STAB2 GLG1 STARD5 CCDC27 NAXE HTR3B DOC2B COASY QRFPR ADORA1 ADM2
SYT17 PRKAR2B ERP29 ITCH ELAVL4 EPHX1 IFRD1 HRH3 ADCY7 NEFH RPL19 DRC5 NPAT DAP ACO2 CYP20A1 ABCA1 PSMB4 METRNL RND2 SCN3A EPO EGLN3 ADRB3 SCAMP1
SLC27A2 ATP11A RNPEP WBP1L PLXNB2 PLIN1 HSD17B1 NR6A1 MAPK1 FRK SCFD1 PCNP ACSL4 ZFP36 CSDC2 PLA2G3 GZMM MAPKAPK2 BTG3 TWIST1 PDE12 RGS7 MGARP GPHRB RAB8A
GPHRA PRP4K SUB1 TLK1 ZG16 TESC SIK3 CBLN3 MAP4K5 HES1 HMGA1 ADGRL1 TSPAN12 USE1 DVL1 TOB1 DPYSL2 EIF2S1 TLE3 RAPGEF1 NME3 SLC7A6 ARHGAP17 CABP1 IFITM3
KEAP1 CCDC80 DENND5A SYNGR2 PFKL TEN1 ZNF345 RIMS2 PCP4 ATXN2 AXIN2 NRSN2 ATCAY CBLN4 BEX3 SYBU ATF3 RASGRP1 ZBTB3 RAB13 MAGEH1 SLC11A2 TSNAX FOXO6 LIMK2
PRKD3 TTLL7 TM9SF1 RALGPS2 NDN KPTN RGL2 RSU1 KCNK1 RBM8A RAB43 SV2C SYF2 GIPC1 TMOD1 SNPH ZNRF1 SAC3D1 HIPK3 PRAG1 CRLF3 MAP3K9 CALR CDK1 RAB3GAP1
INPP5J ID3 SH3RF2 MARK3 CSK NME4 RAB6A IFITM2 NFAT5 PIAS1 MALL RAB2A SCTR ARHGAP35 S100Z DPYS NDRG4 TOB2 GPSM1 STX7 KIF2A FOSL1 TET1 ITGB1 PLCL1
GNAQ ADNP KLF3 CNPY2 SGCA SEPTIN5 NGDN KLC2 RGS12 RPS6 DAG1 DPYSL3 LIMK1 ELOA MAPK4 VCL EXOC7 MRPL48 ANKRD23 RND3 RGS14 CDK16 CRADD NAPG SMN2
UBE2K SIRT1 KCNE1 NUMB SHC1 CDNF HSPA5 CAMSAP3 RUNDC3A GNB5 MAG CSF2RB MIR212 BANF1 WNT3A MAP3K10 PLK4 NR0B2 SYNC TP53BP2 RIMS4 DTNB PTPRG MIRLET7E DMXL2
KCNIP3 ZDHHC2 EIF4E SGCZ DUSP8 RHOQ SDK2 PTPRR RASD1 SVOP RASA2 RBMS1 MGRN1 DOK6 EEF2 PRDX6 SEZ6 RPS6KB1 PDLIM5 MVP SYN3 NRGN MAP2K7 SRF ARPP19
PRPSAP1 ATF6B STON2 EXOC3 ADO COX7C ID2 TMPRSS11D IQGAP3 MCRIP2 MYO7A RARB TOP1 ADRA2B SDCBP PISD ZFAND2A KCNC1 MICALL2 OPTN NEU3 RNF138 APIP ZSCAN1 SIAH1
C1QTNF1 COIL PCMT1 STMN4 B9D1 CDK5R1 SSH2 STXBP5L MYLIP GRIA2 IL31RA GFRA1 STXBP2 CACYBP BNIP2 ZNHIT2 SMOC2 DNMT1 WDR1 ATF1 ENTPD2 CALN1 JUNB DAB2 MCM5
CPLX2 MMP23B RASSF5 SLC24A3 STAP2 ACVR2A ARFIP2 ITSN1 MZF1 RBL1 OSM CACNA1B G6PC2 DVL3 STYK1 KLF9 IGSF1 GCSH PTPRZ1 RCAN2 PIK3C2G NDUFS8 PLEKHN1 LTB4R ITPR2
PCP2 PSMB7 EFL1 BCL11A OSMR ENPP3 NGEF SEMA3E NACA3P TM7SF2 ABRA ELOVL4 PI4KB TFAP2B SLC16A13 SOAT2 RORB IFRD2 TINF2 HSPB8 ABO C2 WRAP73 KHSRP IL13RA2
PREB RBSN SLC16A8 FZD2 PTPN1 P2RX1 AKAP1 MAZ ZFYVE9 ARG2 ACVR1 REG3A RBP2 SLC9A1 ARID5B SRR GEMIN7 LPAR4 BFAR SPRY2 GDA CBL EHD1 CTDSP1 CDC37L1
CTRL COX7B SLK PHF21A CIRBP PAQR3 STIL RABGAP1 ID1 KLHL2 UBE2Q1 DAXX SLC7A11 CES2 DYNLT1 NOTO LIPG EIF5A NUCLEOLIN PPP1R15A SULT2B1 IARS1 CACNA1G AKR1A1 OLFM3
SH2B2 PPM1F CRABP2 ARHGAP33 HPS1 UGCG TTC3 PTPN5 KCNQ1 UHRF1 IL3 TFCP2 TSC2 SCAMP3 PTBP2 GDF1 TGOLN2 NCBP2 NDEL1 ELAVL2 CCNE2 CDC16 SNRNP40 CCR8 HHEX
DIABLO PSPN YWHAH PPP1R9B HNRNPA2B1 RBM3 IL1R2 POLR3G DGKQ TUFT1 MMP3 HNRNPK STX3 MAPK7 MATK GORAB TAF6 RGS19 ATF5 MAFG EMG1 SLC8A2 NRG2 SQSTM1 TERF1
ANK1 RHOB DBN1 ADAMTS3 PRDX1 ASRGL1 ACSL6 CTSA APBB2 OAZ1 TLE5 GABARAP PCSK7 SEMA4D SESN3 SPRY4 PDZRN3 MDK CDK5R2 EZR KLC3 DNASE1L3 RAB37 MGAT5B APPL1
SUFU BAMBI STYX HSPA2 ADAM3A RIPK1 RNF31 DGKH IGLC3 PSD GNA14 PTER TCF21 MLLT1 KCNJ11 HTR1B MIR4315-2 MIR4315-1 AGO2 PLVAP QPCT BMP5 SLC17A9 ISLR XPNPEP3
FNDC3A MINPP1 FCF1 DCUN1D1 PHOX2B PASK SRGN TXNRD2 SLC22A9 PRDX3 AXIN1 NRN1 PALM BAG3 EVA1A SLC22A11 PACSIN3 MCM2 RPS27 DDB1 SV2A PDSS1 KCNK5 SLC3A2 SCN11A
TINAG CEBPD CLTC LHX2 EPHA8 ZSCAN10 PRKG2 BAZ1B TLE2 XPNPEP2 ABCG1 IFNAR1 L1CAM SLCO4A1 WRN NLRP4 CPLX1 PAX8 TPM1 PLA2G15 VTI1B OPN5 STK39 ANGPT2 SLCO1C1
SLC30A1 FCGR1A GJD2 GFRA4 STIM1 CYCS CBLIF CTXN3 PON1 KCNN3 HMGA2 GADD45A RAB3IL1 PKN1 MMP10 COX4I1 ADK CNOT1 KIF1B EPB41L2 EMP3 NNAT SIGLEC11 ADRA1A SERPINB3
CHRNB4 GNG3 IL10RA STK17B TSC1 SLC25A16 H3-7 NONO H3-3B H3-3A MARK2 MECP2 MAMLD1 ATP6AP2 MIER1 PAK1 CD68 AKT3 ADGRL3 PHF12 CYP2J2 CCND2 ENPP1 GPHB5 SERPING1
S100G HERC3 INSRR CLCN3 TAC3 EGR3 ASAH1 IDH3A KLK6 ANGPT1 STARD3 ARPP21 NAGS P2RX4 CHRM3 ACAP3 GABRG2 SUMO1 IDH3B BMP4 NOS1 FZD1 CLCN4 HSPA12B LONP1
GNAI1 CTSZ
